Organism: Homo sapiens
Source: BloodGen3 blood transcription modules
Method: co-expression across 16 blood transcriptome conditions

Genes (20):
ARID4A, CASTOR3P, CDH23, CHD7, CNOT8, DIAPH2, DPP8, DPY19L1, FAM156A, HELZ, LOC221442, LOC653103, PRKAA1, RELCH, SCAF11, SETDB1, SUOX, TNPO1, U2AF1, UBR5

Module: M14.36
Module aggregate: A32
